neutrophil activation
Homo sapiens, Gene Ontology annotations

The change in morphology and behavior of a neutrophil resulting from exposure to a cytokine, chemokine, cellular ligand, or soluble factor.

Identifier: GO:0042119
Parent terms: is a granulocyte activation
Child terms with annotated genes: neutrophil activation involved in immune response (10)
Aspect: biological process
Evidence codes: IBA biological aspect of ancestor; IDA direct assay; IEA electronic annotation; ISS sequence or structural similarity; NAS non-traceable author statement; TAS traceable author statement

Genes annotated directly (16):
- ANXA1 (annexin A1): involved in, IDA PMID:22879591
- CAMP (cathelicidin antimicrobial peptide): involved in, IDA PMID:22879591
- CCL5 (C-C motif chemokine ligand 5): involved in, IDA PMID:10488085
- CTSG (cathepsin G): involved in, IDA PMID:22879591
- CXCL6 (C-X-C motif chemokine ligand 6): involved in, IDA PMID:8399143
- CXCL8 (C-X-C motif chemokine ligand 8): involved in, TAS PMID:11483765; IDA PMID:11564821; NAS PMID:37433790; IDA PMID:8399143
- CXCR1 (C-X-C motif chemokine receptor 1): involved in, NAS PMID:37433790
- CXCR2 (C-X-C motif chemokine receptor 2): involved in, IDA PMID:10878382; NAS PMID:37433790
- F2RL1 (F2R like trypsin receptor 1): involved in, IDA PMID:15155775
- FCAR (Fc alpha receptor): involved in, IDA PMID:25339672
- IL15 (interleukin 15): involved in, IDA PMID:15123770; IBA
- KMT2E (lysine methyltransferase 2E (inactive)): involved in, ISS; IEA
- PREX1 (phosphatidylinositol-3,4,5-trisphosphate dependent Rac exchange factor 1): involved in, TAS PMID:12123595
- PRG3 (proteoglycan 3, pro eosinophil major basic protein 2): involved in, IDA PMID:10318872
- PRKCD (protein kinase C delta): involved in, IDA PMID:10770950
- TRAF3IP2 (TRAF3 interacting protein 2): involved in, IEA

Complexes and other annotated entities (2):
- CXCL8-CXCR1 receptor-ligand complex: involved in, NAS PMID:37433790
- CXCL8-CXCR2 receptor-ligand complex: involved in, NAS PMID:37433790

Further genes annotated to more specific terms (10):
ANXA3 DNASE1 DNASE1L3 FCER1G LILRA2 STXBP2 STXBP3 SYK TYROBP VAMP7
